microRNA set: GO0070198 protein localization to chromosome telomeric region
Species: Homo sapiens
Database: miEAA, miRWalk GO mature

microRNAs (20):
- hsa-let-7b-5p
- hsa-miR-100-5p
- hsa-miR-124-3p
- hsa-miR-15b-5p
- hsa-miR-16-5p
- hsa-miR-221-3p
- hsa-miR-24-3p
- hsa-miR-26b-5p
- hsa-miR-27a-3p
- hsa-miR-30e-5p
- hsa-miR-31-3p
- hsa-miR-324-3p
- hsa-miR-324-5p
- hsa-miR-335-5p
- hsa-miR-454-5p
- hsa-miR-590-3p
- hsa-miR-744-5p
- hsa-miR-766-3p
- hsa-miR-92a-3p
- hsa-miR-96-5p
